# abnormal branching involved in lung morphogenesis

Organism: Mus musculus
Source: Mouse Genome Informatics, Mammalian Phenotype annotations of single-gene genotypes

anomaly in the process in which the branched structure of the respiratory airway tree is generated and organized

Genes whose perturbation gives this phenotype (21):
- Adam17 (a disintegrin and metallopeptidase domain 17): Adam17<tm1Imx>/Adam17<tm1Imx> PMID:11254358
- Adamts18 (ADAM metallopeptidase with thrombospondin type 1 motif 18): Adamts18<tm1(KOMP)Vlcg>/Adamts18<tm1(KOMP)Vlcg> PMID:31242448
- Bmper (BMP-binding endothelial regulator): Bmper<tm1Cpat>/Bmper<+> PMID:19221194
- Btbd7 (BTB domain containing 7): Btbd7<tm1.1Kmy>/Btbd7<tm1.1Kmy> PMID:28506999
- Celsr1 (cadherin, EGF LAG seven-pass G-type receptor 1): Celsr1<Crsh>/Celsr1<Crsh> PMID:20223754
- Cilk1 (ciliogenesis associated kinase 1): Cilk1<tm1.1Zfu>/Cilk1<tm1.1Zfu> PMID:28380258
- Egfr (epidermal growth factor receptor): Egfr<tm1Rdk>/Egfr<tm1Rdk> PMID:9205141
- Emb (embigin): Emb<tm1Heij>/Emb<tm1Heij> PMID:38318368
- Fgf9 (fibroblast growth factor 9): Fgf9<tm1Dor>/Fgf9<tm1Dor> PMID:11493531
- Hoxa5 (homeobox A5): Hoxa5<tm1Rob>/Hoxa5<tm1Rob> PMID:9441679
- Itga8 (integrin alpha 8): Itga8<tm1Lfr>/Itga8<tm1Lfr> PMID:19769957
- m2H: m2H/m2H PMID:19614604
- Nkx2-1 (NK2 homeobox 1): Nkx2-1<tm1Jaw>/Nkx2-1<tm1Jaw> PMID:12829717
- Nubp1 (nucleotide binding protein 1): Nubp1<m1Nisw>/Nubp1<m1Nisw> PMID:23028652
- Ola1 (Obg-like ATPase 1): Ola1<Gt(OST312288)Lex>/Ola1<Gt(OST312288)Lex> PMID:27481995
- Shh (sonic hedgehog signaling molecule): Shh<tm1Amc>/Shh<tm1Amc> PMID:15305287
- Stk11 (serine/threonine kinase 11): Stk11<tm1.1Gne>/Stk11<tm1.1Gne> PMID:23266956
- Tcf21 (transcription factor 21): Tcf21<tm1Eno>/Tcf21<tm1Eno> PMID:10944221; Tcf21<tm2Eno>/Tcf21<tm2Eno> PMID:10944221
- Tmtc3 (transmembrane and tetratricopeptide repeat containing 3): Tmtc3<Gt(JST185)Byg>/Tmtc3<Gt(JST185)Byg> PMID:21956870
- Tubb4b (tubulin, beta 4B class IVB): Tubb4b<tm2b(EUCOMM)Wtsi>/Tubb4b<tm2b(EUCOMM)Wtsi> PMID:38031972
- Vangl2 (VANGL planar cell polarity 2): Vangl2<Lp>/Vangl2<Lp> PMID:20223754

Further genes annotated to more specific terms (14):
Timp3, Nfib, Igf2r, Dspp, Fubp1, Mycn, Fgf10, Bag6, Lox, Nr3c1, Fgfr2, Rdh10, Itga3, Npas3

Identifier: MP:0011024
Parent terms: is a abnormal lung development
Child terms with annotated genes: abnormal branching involved in trachea morphogenesis (4); abnormal branching involved in bronchus morphogenesis (7); abnormal branching involved in preterminal bronchiole morphogenesis (2); abnormal branching involved in terminal bronchiole morphogenesis (7); abnormal branching involved in respiratory bronchiole morphogenesis (3); abnormal branching involved in alveolar duct morphogenesis (1); abnormal branching involved in alveolar sac morphogenesis (2)
